# regulation of inner ear auditory receptor cell differentiation (GO:0045607)

Organism: Mus musculus
Source: miEAA, GO Annotations indirect mature

microRNAs (13):
mmu-let-7c-5p, mmu-miR-139-5p, mmu-miR-146a-3p, mmu-miR-146a-5p, mmu-miR-146b-5p, mmu-miR-181a-5p, mmu-miR-30e-5p, mmu-miR-34a-3p, mmu-miR-34a-5p, mmu-miR-34c-5p, mmu-miR-380-3p, mmu-miR-451a, mmu-miR-9-5p
